Kinase: EphA2 (EPH receptor A2)
Organism: Homo sapiens
Source: KEA3, NetworKIN library
Content: substrates predicted by NetworKIN

Predicted substrates (87):
AC068353.1 ACP1 ARAP3 ARHGAP5 ARNT BCAR1 BCAR3 BCR BLK BLNK CBL CBLB CD19 CD247 CDH2 CDH5 CLDN4 CRKL CRYBB3 CSF1R CTNNA1 CTNNB1 CTNND1 CTTN DOCK4
DOK1 DOK2 EFNB1 EFNB2 EGFR ELMO2 EPHA1 EPHA2 EPHA3 EPHA4 EPHA5 EPHA6 EPHA7 EPHA8 EPHB1 EPHB3 EPHB4 FER FGR FRS2 FYN GRB10 GRB2 GRK2 ICAM1
INPPL1 INSR IQGAP1 JAK2 KDR KHDRBS1 KIT LCK LCP2 LPXN LYN NCK1 NGEF PARD3 PDGFRB PIK3CA PIK3CB PIK3CD PIK3R1 PIK3R2 PIK3R3 PKP4 PTK2B PTPN1 PXN
RASA1 RHOA SLA SPRY1 SRC SYK TIAM1 VAV1 VAV2 VAV3 YES1 ZAP70
